Organism: Homo sapiens
Source: Human Phenotype Ontology gene annotations

Genes with this phenotype in their diseases (27):
- TNR (tenascin R): neurodevelopmental disorder, nonprogressive, with spasticity and transient opisthotonus (OMIM:619653, 7/12)
- SPG11 (SPG11 vesicle trafficking associated, spatacsin): Autosomal recessive spastic paraplegia type 11 (ORPHA:2822, frequent); hereditary spastic paraplegia 11 (OMIM:604360, 7/22)
- INPP4A (inositol polyphosphate-4-phosphatase type I A): neurodevelopmental disorder with growth impairment, quadriparesis, and poor or absent speech (OMIM:621354, 6/6)
- CAPN1 (calpain 1): autosomal recessive spastic paraplegia type 76 (OMIM:616907, 7/8); Autosomal recessive spastic paraplegia type 76 (ORPHA:488594, frequent)
- HSPD1 (heat shock protein family D (Hsp60) member 1): Autosomal dominant spastic paraplegia type 13 (ORPHA:100994, frequent)
- UBAP1 (ubiquitin associated protein 1): Autosomal dominant spastic paraplegia type 12 (ORPHA:100993, occasional); spastic paraplegia 80, autosomal dominant (OMIM:618418, 26/30)
- SDHD (succinate dehydrogenase complex subunit D): Isolated succinate-CoQ reductase deficiency (ORPHA:3208, frequent)
- SDHAF1 (succinate dehydrogenase complex assembly factor 1): Isolated succinate-CoQ reductase deficiency (ORPHA:3208, frequent)
- NOTCH3 (notch receptor 3): autosomal recessive cerebral arteriopathy with subcortical infarcts and leukoencephalopathy 1 (OMIM:621295, 1/1)
- CYP2U1 (cytochrome P450 family 2 subfamily U member 1): hereditary spastic paraplegia 56 (OMIM:615030, 4/7)
- ATP13A2 (ATPase cation transporting 13A2): Kufor-Rakeb syndrome (ORPHA:306674, very frequent)
- SPAST (spastin): Autosomal dominant spastic paraplegia type 4 (ORPHA:100985, occasional)
- WASHC5 (WASH complex subunit 5): hereditary spastic paraplegia 8 (OMIM:603563, 8/10)
- RTN2 (reticulon 2): Autosomal dominant spastic paraplegia type 12 (ORPHA:100993, occasional)
- REEP1 (receptor accessory protein 1): Autosomal dominant spastic paraplegia type 31 (ORPHA:101011, frequent)
- SDHA (succinate dehydrogenase complex flavoprotein subunit A): Isolated succinate-CoQ reductase deficiency (ORPHA:3208, frequent)
- ANO10 (anoctamin 10): autosomal recessive spinocerebellar ataxia 10 (OMIM:613728, 8/8)
- FTL (ferritin light chain): Neuroferritinopathy (ORPHA:157846, occasional)
- KPNA3 (karyopherin subunit alpha 3): Autosomal dominant spastic paraplegia type 37 (ORPHA:171612, occasional)
- KIF5A (kinesin family member 5A): Autosomal dominant spastic paraplegia type 10 (ORPHA:100991, frequent)
- SPTLC2 (serine palmitoyltransferase long chain base subunit 2): neuropathy, hereditary sensory and autonomic, type 1C (OMIM:613640, 2/2)
- FDXR (ferredoxin reductase): multiple mitochondrial dysfunctions syndrome 9B (OMIM:620887, 1/1)
- ERLIN2 (ER lipid raft associated 2): Recessive intellectual disability-motor dysfunction-multiple joint contractures syndrome (ORPHA:280384, occasional); Autosomal spastic paraplegia type 18 (ORPHA:209951, very frequent)
- VPS37A (VPS37A subunit of ESCRT-I): Autosomal recessive spastic paraplegia type 53 (ORPHA:319199, very frequent)
- ALDH18A1 (aldehyde dehydrogenase 18 family member A1): Autosomal dominant spastic paraplegia type 9B (ORPHA:447757, frequent); Autosomal dominant spastic paraplegia type 9A (ORPHA:447753, very frequent); Autosomal recessive spastic paraplegia type 9B (ORPHA:447760, very frequent)
- SDHB (succinate dehydrogenase complex iron sulfur subunit B): Isolated succinate-CoQ reductase deficiency (ORPHA:3208, frequent)
- COQ4 (coenzyme Q4): Spastic Ataxia 10, Autosomal Recessive (OMIM:620666, 4/9)

Genes in whose patients this phenotype was looked for and not seen (2):
- SPG7 (SPG7 matrix AAA peptidase subunit, paraplegin): hereditary spastic paraplegia 7 (OMIM:607259, 0/3)
- TMEM63C (transmembrane protein 63C): spastic paraplegia 87, autosomal recessive (OMIM:619966, 0/5)

Further genes annotated to more specific terms (2):
- ABCC9 (ATP binding cassette subfamily C member 9)
- COX18 (cytochrome c oxidase assembly factor COX18)

Phenotype: Upper limb hyperreflexia
Increased intensity of the a reflex in the arm.
Identifier: HP:0007350
Synonyms: Hyperreflexia in upper limbs
Parent terms: is a Hyperreflexia
Child terms with annotated genes: Triceps hyperreflexia (2); Biceps hyperreflexia (2)
